Organism: Homo sapiens
Source: Probes & Drugs

Targets (4):
- LIPG (lipase G, endothelial type): inhibitor; biochemical pActivity 8.9
- LPL (lipoprotein lipase): biochemical pActivity 7.0
- MAPT (microtubule associated protein tau): biochemical pActivity 5.15
- TGR: biochemical pActivity 5.0

Compound: GSK264220A
